Organism: Homo sapiens
Source: Rat Genome Database disease ontology annotations
Evidence codes: EXP inferred from experiment; IAGP association of genotype and phenotype; ISS sequence or structural similarity

Genes annotated directly (2):
- IKBKG (inhibitor of nuclear factor kappa B kinase regulatory subunit gamma): EXP from CTD; IAGP from ClinVar; IAGP from OMIM; 10 more
- NSDHL (NAD(P) dependent 3-beta-hydroxysteroid dehydrogenase NSDHL): ISS from MouseDO

Disease: Bloch-Sulzberger syndrome
A genodermatosis occurring mostly in females and characterized by skin changes in three phases - vesiculobullous, verrucous papillomatous, and macular melanodermic. Hyperpigmentation is bizarre and irregular. Sixty percent of patients have abnormalities of eyes, teeth, central nervous system, and skin appendages.
Identifier: DOID:12305
Synonyms: Bloch-Siemens-Sulzberger syndrome; Bloch-Siemens syndrome; incontinentia pigmenti; incontinentia pigmenti, familial male-lethal type; Incontinentia pigmenti syndrome; incontinentia pigmenti, type II
Parent terms: is a pigmentation disease; is a Skin Abnormalities; is a Genetic Skin Diseases; is a Multiple Abnormalities
Child terms with annotated genes: hypomelanosis of Ito (1)
